ZEARALENONE
Homo sapiens, Harmonizome dataset DGIdb Drug Targets 2026

A macrolide comprising a fourteen-membered lactone fused to 1,3-dihydroxybenzene; a potent estrogenic metabolite produced by some Giberella species. (Chemical Entities of Biological Interest Ontology, CHEBI_10106)

Link: https://dgidb.org/results?searchType=drug&searchTerms=ZEARALENONE
Set type: drug
Association: protein-drug associations by data aggregation and curation
Measurement: association by data aggregation

Genes (13):
- PTK2B (protein tyrosine kinase 2 beta)
- HSPB1 (heat shock protein family B (small) member 1)
- HSP90AB1 (heat shock protein 90 alpha family class B member 1)
- NR1H4 (nuclear receptor subfamily 1 group H member 4)
- RORC (RAR related orphan receptor C)
- HSP90AA1 (heat shock protein 90 alpha family class A member 1)
- NR3C1 (nuclear receptor subfamily 3 group C member 1)
- HPGD (15-hydroxyprostaglandin dehydrogenase)
- ESR1 (estrogen receptor 1)
- ATAD5 (ATPase family AAA domain containing 5)
- ALDH1A1 (aldehyde dehydrogenase 1 family member A1)
- CYP3A4 (cytochrome P450 family 3 subfamily A member 4)
- AR (androgen receptor)
